Organism: Homo sapiens
Source: ChEA3 tissue library, all tissues
Content: genes co-expressed with the factor in samples of this tissue

Co-expressed genes (300):
KIAA0586, TCF23, AP4S1, ZNF557, OLA1P3, WHAMMP3, MTBP, TOR1AIP2, PPP5D1P, DOCK8-AS1, TRIM73, RP11-15G8.1, ZNF442, PCBD2, MPV17L, MDM4, PDS5B, ZNF674, WTAP, SLC19A4P, RP11-455G16.1, PKD1L2, LYG1, GAN, RP11-347C12.3,
PDE6A, TRA2A, RP11-16E23.4, IZUMO2, GPBP1, TMEM182, SEC22A, NMNAT1, C2orf81, CFAP69, FOXL2NB, PLA2G4D, TXK, NPFFR1, ZBTB8B, CABP4, ZNF716, RAB21, RP11-646I6.3, BMS1P1, TMEM213, ASB3, STRC, RASGEF1B, CATSPERG,
POU5F2, FDX1P1, FCAR, SPRYD4, C6orf62, ZNF99, RDH13, ASPA, BCL10, TBL1XR1, CFAP92, RNF125, ZNF793, KCNV1, RGPD5, LRRC57, SLIRP-OT1, CCDC122, DCAF12L1, IAH1, ZBTB8A, SLC30A4, MIDEAS, REL, FBXO48,
ERGIC2, MCF2L2, HTN1, HCAR1, FAM221A, PLA2G4C, ZNF791, RP11-307A17.2, C2orf92, LLPH, PCDHGA8, USP4, HELB, OPRD1, ACBD7, CEACAM22P, NAP1L4P1, OR7D2, ZNF665, LCLAT1, ZNF347, ZBTB25, ARRDC3, SMIM7, SENP5,
TRPV3, FNIP1, KIR3DX1, DNAJC24, ELF2, CTD-2554C21.2, RBBP5, SPATA6L, DUSP10, NOCT, ZNF37A, TIAM2, EFCAB3, CISD2, AP002962.1, CEACAM19, RP1-102G20.2, GRK7, LHFPL5, UGGT2, BCAS4, RPS20P22, SAR1A, ZNF713, PDE12,
ARID4A, CSNK1A1, PTGR2, AACS, P2RX5-TAX1BP3, LRRC74B, ARHGAP28, RP3-499B10.3, RP5-961K14.2, NOS1, RFTN2, PCDHA4, TPH2, ADRB2, TMA16P2, TMEM45A, C5AR2, BAZ2B, SLC26A8, EPC1, ORC4, AGO3, THAP6, LYPD5, SLFN12L,
TRAPPC2, SNIP1, KLF8, PSPN, ANKRD20A19P, ZNF451, RP11-169L17.3, KCNE4, SELENOK, ZNF527, AC016712.1, RILPL1, RP11-286N22.8, SMAD2, CCDC38, CA5A, KIAA2012, TRIM72, SRSF6, ACOT11, ZNF566, ZNF621, CFAP97D1, PMCHL2, DNAJC3,
EIF1, PDZD7, ATRX, PRDM5, RP11-362F19.2, GABPB2, RP11-484L7.2, TSLIG3C, ZC3HAV1, RP11-386I23.1, LINC02210, AP3B2, RP1-217P22.2, RC3H1, ZNF200, RPAP2, KLRC3, ANKRD36B, CYP27C1, RNF223, USP3, TMEM106B, RP11-673E1.3, TM2D3, GSDMA,
AP003068.18, MIER1, TMEM212, USHBP1, AC000367.1, ZNG1F, ALG11, RP11-277P12.6, CACUL1, METTL6, ZNF286B, TMEM170A, ZNF283, AC063976.7, CHD1, PNPLA1, ZNF891, ANKRD12, CYB5R5, SLC25A16, ZNF233, YWHAQP5, HDIP1, ZNF165, CYP20A1,
KMT2E, RP11-820K3.3, NAA25, CTC-281F24.3, SCAND2P, C1orf167, HTRA4, RP11-74M13.4, FAM228B, TCEANC2, NXNL2, FSIP2, RP5-1063M23.3, TMEM192, ACKR2, RP3-412A9.15, GNAI3, ZNF542P, CREBRF, CFL1P1, RPL7P21, SLC36A2, AP006285.1, AP006285.2, GRAMD4P3,
CATSPERB, DENND2C, ARID5B, AKR1B15, USF3, TMEM116, PPIAP23, PABIR3, CHRNA7, GK5, RASEF, ODF2L, PRSS27, ZNF267, CATSPER2, HTN3, EYS, RP11-437B10.1, MARVELD2, AMN1, TENT4B, RP11-507M3.1, RAP2B, HTR3B, KB-1980E6.2,
RP11-632K20.7, WHAMM, SLC68A2P, ZNF385C, GVQW1, ZCCHC8, RO60, MRLN, MTFMT, AC025335.1, NFKBIZ, ACP7, EIF4E, SLC16A10, RPS6KA5, RP11-153M7.3, KLHL28, WDPCP, ZNF430, ZNF774, NEMF, CRX, CTD-2206N4.4, HILPDA, IDO2

Transcription factor: ZBTB43 (zinc finger and BTB domain containing 43)
